# Plasmacytoid dendritic cell, Lung

Organism: Homo sapiens
Source: CellMarker 2.0
Tissue: Lung
Condition: normal

Marker genes (2):
- THBD (thrombomodulin): reported as CD141; experiment (PMID 19328670)
- NRP1 (neuropilin 1): experiment (PMID 29105205)

Cell Ontology: CL:0000784
Papers: Expression of blood dendritic cell antigens (BDCAs) by CD1a+ human pulmonary cells. Respiratory medicine 2009 (PMID 19328670) | Enhanced antigen presenting and T cell functions during late-phase allergic responses in the lung. Clinical and experimental allergy : journal of the British Society for Allergy and Clinical Immunology 2017 (PMID 29105205)
